# LRRK1 IDG kinase ARCHS4 coexpression

Organism: Homo sapiens
Source: Enrichr library ARCHS4 IDG Coexp
Set type: genes whose expression correlates most with the named gene across public RNA-seq samples
Resource: http://amp.pharm.mssm.edu/archs4

Genes (299):
AASS, ABHD12B, AC009299.4, AC079753.4, ADAM32, ADAMTS19, AEN, AGO2, AHCY, AIF1L, AKIRIN1, AKR1B15, AL023806.1, ALDH7A1, ALPL, ANAPC1, ANOS1, AP1M2, APELA, ARHGEF19, ARID3B, ASTN2, ATXN3, B4GALNT2, BUB1,
BUB1B, C13orf42, CACHD1, CAD, CALB1, CARM1, CBS, CBX2, CCDC122, CCDC125, CCDC169, CD24, CDC25A, CEBPZ, CECR2, CFAP69, CGNL1, CHAF1A, CHML, CLDN6, CLN8, CMSS1, CNMD, COL18A1, COL26A1,
CRIPTO, CTD-2311M21.2, CYP2S1, DAZAP1, DBN1, DNAJC10, DNMT3B, DPPA4, DSG2, ECEL1P1, EHMT2, EPHA1, EPHB4, EPHX3, ERCC2, ERVW-1, ESRP1, F11R, FAM120C, FAM169BP, FAM241A, FBN3, FBXL19, FBXO15, FGFR1,
FHIP1A, FOXD3, FOXH1, FOXI2, FRAS1, FRK, FSIP2, FUS, FZD7, G3BP1, G3BP2, GABRB3, GABRP, GADL1, GAL, GCNT2, GFPT2, GINS1, GJA1, GJC1, GLB1L3, GLDC, GLI2, GPC4, GPR176,
GRID2, GRIK5, GRPR, GULP1, HAS3, HES3, HIP1, HMGA1, HMGB3, HNRNPA1, HNRNPA2B1, HNRNPAB, HNRNPD, HNRNPM, HSD17B4, HSP90AB1, HSPD1, HTR7, IGF2BP1, IGF2BP3, IGLON5, ILF3, INTU, IPO5, JADE1,
JARID2, KCNB1, KCNK5, KDELR1, KDM1A, KDM2B, KIAA1328, KIF26A, KLHDC7A, L1TD1, LAPTM4B, LARGE1, LARGE2, LARP1, LIN28A, LMNB1, LMNB2, LOC102724560, LRRN1, MAD2L2, MAGEB17, MC2R, MCM3, MCM4, MED14,
MFGE8, MID1IP1, MIPOL1, MRS2, MSH2, MSH6, MTA3, MTAP, MTCO1P1, MTND5P19, MTRFR, MUC3A, MYH10, MYLK3, MYORG, N4BP3, NACC1, NADSYN1, NANOG, NASP, NFE2L3, NKX1-2, NLGN4X, NLN, NOPCHAP1,
NPM1, NSD1, NT5DC2, NUCLEOLIN, NUP205, ORC1, PAICS, PALM3, PARP1, PAWR, PCDH1, PCSK5, PCSK9, PELP1, PFAS, PGAM1, PHC1, PHC1P1, PHGDH, PLCB3, PLCXD1, PMM2, PODXL, POLR3G, POU5F1,
PPM1B, PRDM14, PRMT1, PRR12, PSIP1, PTBP1, QSER1, RAB17, RASL11B, RBPMS, RBPMS2, RCC2, RCOR2, REXO1L1P, RFWD3, RNASE11, ROCK1P1, ROR1, RP11-240B13.2, RP11-520B13.8, RP11-526A4.1, RP11-536C10.3, RP11-574M7.1, RPAP2, RPL39L,
RRAS2, SALL1, SALL2, SALL4, SCGB3A2, SEMA6A, SEPHS1, SERBP1, SFRP1, SFRP2, SHISA9, SINHCAF, SLC16A1, SLC44A3-AS1, SLC7A3, SMARCC1, SMARCD1, SMS, SNRPN, SOX13, SPINDOC, SPRY4, SRD5A1, STK33, STK35,
SUPT16H, SYNGAP1, SYT6, SZT2, TBC1D16, TCF3, TCF7L1, TCOF1, TDRP, TEAD2, TEAD4, TENT5B, TERF1, TET1, TKT, TMEM182, TMEM212, TPTEP1, TRIM24, TRIM28, TRIM71, TTC7B, TUNAR, UGP2, UNG,
USO1, USP28, USP44, UTF1, UTS2B, VANGL2, VASH2, VCL, VRTN, WDHD1, WTIP, WWC2, ZBTB12, ZC3H11D, ZFP42, ZIC3, ZIC5, ZNF398, ZNF532, ZNF589, ZNF649, ZNF670-ZNF695, ZNF732, ZSCAN10
